Organism: Homo sapiens
Source: miEAA, GO Annotations indirect mature

microRNAs (10):
hsa-miR-6886-3p, hsa-miR-4322, hsa-miR-938, hsa-miR-2861, hsa-miR-4265, hsa-miR-4296, hsa-miR-320a-3p, hsa-miR-3667-3p, hsa-miR-18a-3p, hsa-miR-4763-5p

microRNA set: pyrimidine nucleotide binding (GO:0019103)
